Organism: Bos taurus
Source: Gene Ontology annotations
Aspect: biological process
Further genes annotated only to more specific terms: 1438
Evidence codes: IEA electronic annotation

Genes annotated directly: involved in, IEA (37):
CCN4, CSK, DICER1, DLG5, DUSP10, FAT4, FGF3, HGF, IL4, INSR, ITGB3, JPH4, LRRK2, MACF1, MBD5, MECP2, MMP9, MPL, NKX3-1, NPTN, PDGFB, PRL, PTK2, PTK2B, REL,
RELA, ROBO1, ROBO2, SIRT1, SIRT2, SMAD2, SPHK1, TGFBR2, TNF, TNFRSF1A, TOMM70, ZNF683

GO term: regulation of multicellular organismal process
Any process that modulates the frequency, rate or extent of a multicellular organismal process, the processes pertinent to the function of a multicellular organism above the cellular level; includes the integrated processes of tissues and organs.
Identifier: GO:0051239
Parent terms: is a regulation of biological process
Regulates: regulates multicellular organismal process
Child terms with annotated genes: regulation of cytokine production (379); regulation of epithelial cell migration (34); regulation of very-low-density lipoprotein particle remodeling (6); regulation of lipoprotein particle clearance (8); regulation of somitogenesis (2); regulation of ossification (61); regulation of heat generation (3); regulation of tissue remodeling (30); regulation of plasma lipoprotein oxidation (1); regulation of multicellular organism growth (11); regulation of hair cycle (13); regulation of respiratory gaseous exchange (10); regulation of system process (235); regulation of organ growth (20); regulation of hair follicle maturation (3); regulation of behavior (40); regulation of coagulation (48); regulation of cell activation (289); positive regulation of multicellular organismal process (794); negative regulation of multicellular organismal process (489); regulation of respiratory burst involved in inflammatory response (2); regulation of ovulation (2); regulation of morphogenesis of a branching structure (20); regulation of mucus secretion (2); regulation of chylomicron remodeling (2); regulation of cold-induced thermogenesis (74); regulation of amyloid-beta clearance (5); regulation of sperm capacitation (8); regulation of fear response (5); regulation of histamine secretion by mast cell (2); regulation of oogenesis (1); regulation of germ cell proliferation (1); regulation of determination of dorsal identity (1); regulation of multicellular organismal development (634); regulation of stem cell population maintenance (13)
